Organism: Homo sapiens
Source: miEAA, miRPathDB GO Biological process mature

microRNAs (6):
hsa-miR-126-3p hsa-miR-4791 hsa-miR-29a-3p hsa-miR-34a-3p hsa-miR-3201 hsa-miR-223-3p

microRNA set: oocyte development
